# mir-322

Organism: Rattus norvegicus
Source: miEAA, miRBase Family precursor

microRNAs (2):
rno-mir-322-2, rno-mir-322-1
